# geleophysic dysplasia 1

Organism: Mus musculus
Source: Rat Genome Database disease ontology annotations
Evidence codes: IAGP association of genotype and phenotype; ISO sequence orthology

A geleophysic dysplasia that has material basis in homozygous or compound heterozygous mutation in the ADAMTSL2 gene on chromosome 9q34.2.

Genes annotated directly (1):
- Adamtsl2 (ADAMTS-like 2): IAGP from MouseDO; ISO from OMIM; ISO from ClinVar PMID:18677313

Identifier: DOID:0111725
Synonyms: ADAMTSL2-RELATED CONDITION; GPHYSD1; Musladin-Lueke syndrome
Parent terms: is a autosomal recessive disease; is a geleophysic dysplasia
